Organism: Mus musculus
Source: Enrichr library MGI Mammalian Phenotype 2017
Set type: genes associated with a phenotype

Genes (13):
- Apc (APC, WNT signaling pathway regulator)
- Foxa2 (forkhead box A2)
- Foxh1 (forkhead box H1)
- Gdf3 (growth differentiation factor 3)
- Hira (histone cell cycle regulator)
- Htt (huntingtin)
- Ldb1 (LIM domain binding 1)
- Lhx1 (LIM homeobox protein 1)
- Nodal (nodal growth differentiation factor)
- Plpp3 (phospholipid phosphatase 3)
- Rac1 (Rac family small GTPase 1)
- Tln1 (talin 1)
- Yap1 (yes-associated protein 1)

Gene set: MP:0012135 embryonic-extraembryonic boundary constriction
